Disease: Cleft Palate-Lateral Synechia Syndrome
Species: Homo sapiens
Database: DisGeNET, all sources
UMLS: C0795898
Class: Disease or Syndrome

Score 0.1 to 0.3 (1):
BMP4

Score below 0.1, mostly text-mined (5):
- FGF8 (fibroblast growth factor 8)
- FOXC1 (forkhead box C1)
- SIX1 (SIX homeobox 1)
- SIX2 (SIX homeobox 2)
- BARX1 (BARX homeobox 1)
